hsa-miR-320a
Homo sapiens, miRecords validated targets

Validated targets (1):
- MCL1 (MCL1 apoptosis regulator, BCL2 family member): PMID 19070389
